Human immunodeficiency virus Tat messenger RNA (HIV tat mRNA)
Therapeutic Target Database, clinical trial target

Gene: HIV tat mRNA
Synonyms: tat (mRNA); Transactivating regulatory protein (mRNA); Protein Tat (mRNA)
Class: mRNA target
Function: Acts as a sequence-specific molecular adapter, directing components of the cellular transcription machinery to the viral RNA to promote processive transcription elongation by the RNA polymerase II (RNA pol II) complex, thereby increasing the level of full-length transcripts. In the absence of Tat, the RNA Pol II generates short or non-processive transcripts that terminate at approximately 60 bp from the initiation site. Tat associates with the CCNT1/cyclin-T1 component of the P-TEFb complex (CDK9 and CCNT1), which promotes RNA chain elongation. This binding increases Tat's affinity for a hairpin structure at the 5'-end of all nascent viral mRNAs referred to as the transactivation responsive RNA element (TAR RNA) and allows Tat/P-TEFb complex to bind cooperatively to TAR RNA. The CDK9 component of P-TEFb and other Tat-activated kinases hyperphosphorylate the C-terminus of RNA Pol II that becomes stabilized and much more processive. Other factors such as HTATSF1/Tat-SF1, SUPT5H/SPT5, and HTATIP2 are also important for Tat's function. Besides its effect on RNA Pol II processivity, Tat induces chromatin remodeling of proviral genes by recruiting the histone acetyltransferases (HATs) CREBBP, EP300 and PCAF to the chromatin. This also contributes to the increase in proviral transcription rate, especially when the provirus integrates in transcriptionally silent region of the host genome. To ensure maximal activation of the LTR, Tat mediates nuclear translocation of NF-kappa-B by interacting with host RELA. Through its interaction with host TBP, Tat may also modulate transcription initiation. Tat can reactivate a latently infected cell by penetrating in it and transactivating its LTR promoter. In the cytoplasm, Tat is thought to act as a translational activator of HIV-1 mRNAs. Nuclear transcriptional activator of viral gene expression, that is essential for viral transcription from the LTR promoter and replication.

Drugs by highest clinical status
Phase 2: HGTV43
